Phenotype: increased cardiac muscle contractility
Species: Mus musculus
Database: Mouse Genome Informatics, Mammalian Phenotype annotations of single-gene genotypes
Description: greater than the normal ability of the heart muscle to shorten or to develop increased tension, often measured by dP/dT max, fractional shortening (FS), velocity of circumferential fiber shortening (Vcfc), peak of aortic outflow velocity (PAV), and ventricular ejection fraction volume
Identifier: MP:0005599
Synonyms: increased cardiac muscle contraction
Parent terms: is a abnormal cardiac muscle contractility
Child terms with annotated genes: increased heart ventricle muscle contractility (16)

Genes whose perturbation gives this phenotype (56):
- Klf3 (Kruppel-like transcription factor 3 (basic)): Klf3<m1Cmhd>/Klf3<+> PMID:23874215
- Braf (B-Raf proto-oncogene, serine/threonine kinase): Braf<tm1Bbd>/Braf<+> PMID:21383153
- Sln (sarcolipin): Sln<tm1Peri>/Sln<tm1Peri> PMID:17971438
- Leprotl1 (leptin receptor overlapping transcript-like 1): Leprotl1<tm1b(EUCOMM)Hmgu>/Leprotl1<tm1b(EUCOMM)Hmgu>
- Tbx3 (T-box 3): Tbx3<tm2.1Moon>/Tbx3<tm2.1Moon> PMID:22203979
- Mtg1 (mitochondrial ribosome-associated GTPase 1): Mtg1<em1Ywxu>/Mtg1<em1Ywxu> PMID:30707992
- Avpi1 (arginine vasopressin-induced 1): Avpi1<tm1b(EUCOMM)Hmgu>/Avpi1<tm1b(EUCOMM)Hmgu>
- Csnk1g2 (casein kinase 1, gamma 2): Csnk1g2<tm1b(EUCOMM)Wtsi>/Csnk1g2<tm1b(EUCOMM)Wtsi>
- Tnnc1 (troponin C, cardiac/slow skeletal): Tnnc1<tm1.1Jrpi>/Tnnc1<tm1.1Jrpi> PMID:26304555
- Nos3 (nitric oxide synthase 3, endothelial cell): Nos3<tm1Plh>/Nos3<tm1Plh> PMID:11907582
- Abcg8 (ATP binding cassette subfamily G member 8): Abcg8<tm1b(KOMP)Wtsi>/Abcg8<tm1b(KOMP)Wtsi>
- Fnip1 (folliculin interacting protein 1): Fnip1<em1(IMPC)Ccpcz>/Fnip1<em1(IMPC)Ccpcz>
- Myh6 (myosin, heavy polypeptide 6, cardiac muscle, alpha): Myh6<tm2Jse>/Myh6<+> PMID:24829265; Myh6<tm3.1Jse>/Myh6<+> PMID:24829265
- Mpp3 (membrane protein, palmitoylated 3 (MAGUK p55 subfamily member 3)): Mpp3<tm1b(EUCOMM)Wtsi>/Mpp3<tm1b(EUCOMM)Wtsi>
- Baiap2l2 (BAI1-associated protein 2-like 2): Baiap2l2<tm1a(EUCOMM)Hmgu>/Baiap2l2<tm1a(EUCOMM)Hmgu>
- Dusp8 (dual specificity phosphatase 8): Dusp8<tm1Jmol>/Dusp8<tm1Jmol> PMID:27225478
- Abitram (actin binding transcription modulator): Abitram<tm1b(EUCOMM)Wtsi>/Abitram<tm1b(EUCOMM)Wtsi>
- Cyp19a1 (cytochrome P450, family 19, subfamily a, polypeptide 1): Cyp19a1<tm1Esi>/Cyp19a1<tm1Esi> PMID:15178650
- Cdc26 (cell division cycle 26): Cdc26<tm1b(EUCOMM)Hmgu>/Cdc26<+>
- Calb1 (calbindin 1): Calb1<em1(IMPC)Ccpcz>/Calb1<em1(IMPC)Ccpcz>
- Vgll4 (vestigial like family member 4): Vgll4<tm1b(EUCOMM)Hmgu>/Vgll4<tm1b(EUCOMM)Hmgu> PMID:30789911
- Sfrp2 (secreted frizzled-related protein 2): Sfrp2<tm1Sato>/Sfrp2<tm1Sato> PMID:19079247
- Ccr2 (C-C motif chemokine receptor 2): Ccr2<em1(IMPC)H>/Ccr2<em1(IMPC)H>
- Hectd3 (HECT domain E3 ubiquitin protein ligase 3): Hectd3<tm1(NCOM)Cmhd>/Hectd3<tm1(NCOM)Cmhd>
- Prdm4 (PR domain containing 4): Prdm4<tm1b(EUCOMM)Hmgu>/Prdm4<tm1b(EUCOMM)Hmgu>
- Pard3b (par-3 family cell polarity regulator beta): Pard3b<tm1b(EUCOMM)Wtsi>/Pard3b<tm1b(EUCOMM)Wtsi>
- Klhl29 (kelch-like 29): Klhl29<tm1b(EUCOMM)Hmgu>/Klhl29<tm1b(EUCOMM)Hmgu>
- Hdnr (Hand2 downstream lncRNA): Hdnr<em1Bbr>/Hdnr<em1Bbr> PMID:31784461
- Ppp1r12b (protein phosphatase 1, regulatory subunit 12B): Ppp1r12b<em1(IMPC)J>/Ppp1r12b<em1(IMPC)J> PMID:36889588
- Cmtm3 (CKLF-like MARVEL transmembrane domain containing 3): Cmtm3<em1Wlh>/Cmtm3<em1Wlh> PMID:37229825
- Pik3cg (phosphatidylinositol-4,5-bisphosphate 3-kinase catalytic subunit gamma): Pik3cg<tm1Pngr>/Pik3cg<tm1Pngr> PMID:12297047; Pik3cg<tm1Wym>/Pik3cg<tm1Wym> PMID:12297047
- Fxyd1 (FXYD domain-containing ion transport regulator 1): Fxyd1<tm1Atck>/Fxyd1<tm1Atck> PMID:15563542
- Ptcd1 (pentatricopeptide repeat domain 1): Ptcd1<tm1(KOMP)Vlcg>/Ptcd1<+> PMID:28835921
- Kras (Kras proto-oncogene, GTPase): Kras<tm4.1Bbd>/Kras<tm4.1Bbd> PMID:25359213
- Anpep (alanyl aminopeptidase, membrane): Anpep<em1(IMPC)Hmgu>/Anpep<em1(IMPC)Hmgu>
- Ube3c (ubiquitin protein ligase E3C): Ube3c<tm1b(EUCOMM)Hmgu>/Ube3c<tm1b(EUCOMM)Hmgu>
- Eif4ebp1 (eukaryotic translation initiation factor 4E binding protein 1): Eif4ebp1<tm1Nso>/Eif4ebp1<tm1Nso> PMID:20644257
- Ap4e1 (adaptor-related protein complex AP-4, epsilon 1): Ap4e1<tm1b(KOMP)Wtsi>/Ap4e1<tm1b(KOMP)Wtsi>
- Zfp235 (zinc finger protein 235): Zfp235<tm1b(KOMP)Wtsi>/Zfp235<tm1b(KOMP)Wtsi>
- Asb7 (ankyrin repeat and SOCS box-containing 7): Asb7<em1(IMPC)Ccpcz>/Asb7<em1(IMPC)Ccpcz>
- Pln (phospholamban): Pln<tm1Egk>/Pln<tm1Egk> PMID:10644605; Pln<tm1Egk>/Pln<tm1Egk> PMID:16461894
- Izumo2 (IZUMO family member 2): Izumo2<em1(IMPC)Bay>/Izumo2<em1(IMPC)Bay>
- Csrp3 (cysteine and glycine-rich protein 3): Csrp3<tm1.1Rkn>/Csrp3<+> PMID:20044516; Csrp3<tm1.1Rkn>/Csrp3<tm1.1Rkn> PMID:20044516
- Asph (aspartate-beta-hydroxylase): Asph<tm1Egk>/Asph<tm1Egk> PMID:17224479
- Adam7 (a disintegrin and metallopeptidase domain 7): Adam7<em1(IMPC)Ccpcz>/Adam7<em1(IMPC)Ccpcz>
- Eftud2 (elongation factor Tu GTP binding domain containing 2): Eftud2<tm1b(KOMP)Wtsi>/Eftud2<+>
- Pde4d (phosphodiesterase 4D, cAMP specific): Pde4d<tm1Mct>/Pde4d<tm1Mct> PMID:15644445
- Babam1 (BRISC and BRCA1 A complex member 1): Babam1<em1(IMPC)Ccpcz>/Babam1<em1(IMPC)Ccpcz>
- Fzd8 (frizzled class receptor 8): Fzd8<em1(IMPC)Bay>/Fzd8<em1(IMPC)Bay>
- Mybpc3 (myosin binding protein C, cardiac): Mybpc3<tm1Jse>/Mybpc3<tm1Jse> PMID:15059932
- Tincr (TINCR ubiquitin domain containing): Tincr<em1(IMPC)Ccpcz>/Tincr<em1(IMPC)Ccpcz>
- Mrps34 (mitochondrial ribosomal protein S34): Mrps34<m1Anu>/Mrps34<m1Anu> PMID:25816300
- 4933430I17Rik (RIKEN cDNA 4933430I17 gene): 4933430I17Rik<tm1b(EUCOMM)Wtsi>/4933430I17Rik<tm1b(EUCOMM)Wtsi>
- Cldn12 (claudin 12): Cldn12<tm1.1(KOMP)Vlcg>/Cldn12<tm1.1(KOMP)Vlcg> PMID:31511021
- Raf1 (Raf1 proto-oncogene, serine/threonine kinase): Raf1<tm1.1Bgn>/Raf1<+> PMID:21339642; Raf1<tm2.1Ara>/Raf1<tm2.1Ara> PMID:22826437
- Xlch: Xlch/? PMID:18424640

Further genes annotated to more specific terms (14):
Akap12, Anxa6, Arrb1, Cav1, Ednrb, Gata5, Igf1, Mmp9, Nos1, Obscn, Pdc, Pde1a, Plau, Slc8a1
